# matrilin complex

Organism: Bos taurus
Source: Gene Ontology annotations
Aspect: cellular component
Evidence codes: IEA electronic annotation; IPI physical interaction

A cartilage extracellular matrix complex that mediates interactions between major components of the extracellular matrix such as collagens and proteoglycans and contributes to their fibrillar network. Exists as an obligate homotrimer.

Genes annotated directly (3):
- MATN3 (matrilin 3): part of, IPI PMID:10660556; IEA
- MATN4 (matrilin 4): part of, IEA
- MATN1 (matrilin 1): part of, IPI PMID:10660556; IEA

Identifier: GO:0120216
Parent terms: is a extracellular protein-containing complex; part of non-collagenous component of interstitial matrix
